Relations of Homo sapiens NPW in curated interaction databases, through Pathway Commons

NPW interacts with BVES (BioGRID) [PMID 33961781]; CHRNB3 (BioGRID) [PMID 33961781]; CORT (BioGRID) [PMID 33961781]; CRLF1 (BioGRID) [PMID 33961781]; DKK3 (BioGRID) [PMID 33961781]; FAM149B1 (BioGRID) [PMID 33961781]; HLA-DPA1 (BioGRID) [PMID 33961781]; HOXD10 (BioGRID) [PMID 33961781]; HTR3E (BioGRID) [PMID 33961781]; MMP10 (BioGRID) [PMID 33961781]; NPBWR1 (BioGRID/HPRD) [PMID 12401809]; NPBWR2 (HPRD) [PMID 12719537]; P3H1 (BioGRID) [PMID 33961781]; PMCH (BioGRID) [PMID 33961781]; PSG3 (BioGRID) [PMID 33961781]; SDF4 (BioGRID) [PMID 33961781]; SMAP1 (BioGRID) [PMID 33961781]; ZNF317 (BioGRID) [PMID 33961781]; ZNF562 (BioGRID) [PMID 33961781].